Cell type: cervical dorsal root ganglion Peripherin neuron, peripheral nervous system
Species: Homo sapiens
Database: Human Reference Atlas ASCT+B tables
Located in: Cervical dorsal root ganglion
Organ: peripheral nervous system
References: Chang (2018) http://dx.doi.org/10.1007/s12264-017-0132-3; http://dx.doi.org/10.1007/s12264-017-0132-3,; Haberberger (2019) https://doi.org/10.3389/fncel.2019.00271; https://doi.org/10.3389/fncel.2019.002711

Protein markers (1):
- PRPH (peripherin)
